Organism: Mus musculus
Source: miEAA, miRWalk GO mature

microRNAs (18):
mmu-miR-15a-5p mmu-miR-17-5p mmu-miR-223-3p mmu-miR-7b-5p mmu-miR-340-5p mmu-miR-136-5p mmu-miR-301b-3p mmu-miR-34b-5p mmu-miR-26a-5p mmu-miR-758-3p mmu-miR-297a-5p mmu-miR-1a-3p mmu-miR-9-5p mmu-miR-425-5p mmu-miR-324-3p mmu-miR-541-5p mmu-let-7b-5p mmu-miR-199a-5p

microRNA set: GO0007162 negative regulation of cell adhesion
